histone glutaryltransferase activity
Gallus gallus, Gene Ontology annotations

Catalysis of the reaction: glutaryl-CoA + histone = CoA + H+ + N6-glutaryl-histone.

Identifier: GO:0106229
Parent terms: is a peptide glutaryltransferase activity; is a histone modifying activity
Aspect: molecular function
Evidence codes: IEA electronic annotation

Genes annotated directly (1):
- KAT2A (lysine acetyltransferase 2A): enables, IEA
